ZNF646 (zinc finger protein 646)
Homo sapiens, ChEA3 tissue library, heart

Content: genes co-expressed with the factor in samples of this tissue

Co-expressed genes (300):
PUS7, ZNF582, EIF2AK4, RP11-57K17.1, ZNF30, CYP2F1, RP11-603J24.7, GPR26, OR2J2, CTD-2290P7.1, BTC, HAVCR1, ZNF528, INTS4, ASB6, RAD51D, CLEC7A, ORC6, CH17-64J14.4, ARNT2, RHOT1, AP5S1, SLC15A2, PGBD4, LCP1,
CELP, GABRB3, ATP9B, DNAH2, CLDN4, RPS6KB1, AACS, CEP68, MPST, SRRT, KLHL42, FADS3, CARM1, PSMA2, SEL1L, LETM1, AC024560.3, ZNF766, TRMT44, FYCO1, SPTB, LRRK1, COL12A1, FCGR2A, BICC1,
EIF4A1, RP11-399L7.3, DASS-312M4.10, RP11-782E2.2, KB-288A10.19, DAMA-236L13.19, RP11-593P24.4, RP11-432L12.1, RP11-665E10.3, RP1-154J13.2, RP11-573C10.1, RP11-1H8.6, RP5-1106H14.1, LIN28AP2, RP11-688D15.2, RP11-468N14.10, RP11-90P16.1, OSBPL9P5, AP000445.2, SPPL2C, RP11-192I24.1, AP000648.6, RP3-468B3.4, PRSS3P1, ARL2BPP8,
OR7E97P, RP11-419C19.3, CYCTP, BPY2DP, OR2V2, RP11-303G3.10, RP11-642E20.2, RP11-109F19.1, AC002069.6, OR52E8, AC005034.2, KRTAP19-3, MED15P1, AC068287.1, AC005178.1, RP11-692C24.3, OR4F8P, GXYLT1P2, MT4, CSTP2, MAGEB5, OR4D10, OR4K15, POTEB2, PRELID3BP2,
RP11-14J7.1, RP3-406C18.1, SERPINE4P, SS18L2P2, SSX8P, TAAR2, VN1R74P, RP1-93L7.4, RP11-408E5.4, RP11-8L8.1, RP11-108M12.2, FRG2FP, RP11-108F14.1, RP11-388E23.4, RP11-617O8.1, RP5-1014O16.1, RP5-937E21.1, RP11-170L3.2, RP11-42L13.3, RP11-428G5.1, TRBV8-2, RPL12P46, RP1-138A5.2, RP4-680D5.4, MCRIP2P2,
MAPKAPK5P1, FTH1P14, DPRXP7, MYCLP1, RP11-292K15.2, RP11-282M24.1, H2AC1, RP11-395N6.4, RP11-335E8.1, OR52E7P, XXBAC-BPG16N22.5, RPS26P5, NTF6G, KB-1410C5.4, TRBJ2-4, RP11-737G21.1, RP11-447G11.1, RPS20P23, CTD-2132H18.3, RP11-1072N2.4, RP11-472F21.1, IGLVIV-65, MTCO2P4, RP1-197O17.3, RP11-382F24.1,
RP11-810K23.7, OR5G5P, KRTAP4-6, PFN3, AP000351.4, DPPA2P2, RP4-785J1.1, RP4-801G22.2, SAPCD2P4, OR7E8P, ERVW-2, LA16C-60G3.6, RP11-19N8.6, SIGLEC28P, TRIM64C, RP11-962G15.2, PGBD4P8, IL6RP1, CTD-2576D5.2, RP11-134G8.2, AC011998.4, COX6CP7, IFNWP18, RP3-437C15.2, EIF4EP4,
CTD-2060F24.1, REG1CP, CCNB1IP1P2, MTATP6P4, MRGPRX1, RP11-227H4.1, AC079199.2, AC007967.3, OR11H12, PRAMEF15, RBMY1A1, RBMY1D, RP11-1109M24.15, SNRPGP19, RPL12P5, NAP1L4P2, OR10AG1, RP11-693I21.1, XXBAC-BPG118E17.10, RP13-313G19.2, FTH1P9, RP11-757O6.7, GTF2IP6, RP11-76E17.1, MTND1P26,
EEF1A1P37, AF228730.5, CDY22P, REXO1L2P, RP11-421N10.1, RP11-483E23.7, ZNF70P1, RP11-46D6.4, DEFB112, OR5M4P, RP11-737F10.1, SSX9P, TXNP3, APOOP2, AC026185.1, RP4-663N10.3, AL662852.1, AL929561.1, BX248413.1, CR388407.1, CR547123.1, CR933783.1, OR10R1P, SMC4P1, TBC1D3P7,
CYP4F9P, RP11-143E21.1, RP11-22K10.1, RP11-521P1.1, RP11-585K6.2, RP11-688D15.1, RP11-715L17.1, RP13-483F6.2, AC132479.4, CTD-2008P7.7, RP11-576N17.6, AGGF1P7, OR2Y1, RP11-109P14.2, SIAH1P1, RP11-46D6.5, AC152010.1, RP11-216P16.4, GARIN3P1, KRTAP15-1, RP11-402P6.5, RP11-586K12.7, AC011753.6, CRIPTOP1, CTD-2533K21.1,
CTC-369M3.1, PGBD4P1, AC009237.4, AC018892.8, RFC3P1, RP11-158I3.1, CXorf66, DUX4L10, DUX4L11, DUX4L14, DUX4L15, RP11-432M8.14, CLDN17, ATP5F1AP4, AGGF1P4, ARAFP3, CXCL1P1, FXYD6P3, GTF2F2P2, LL22NC03-84E4.13, MRPS17P3, PAXBP1P1, PTP4A1P5, RP11-252O18.2, RP11-267M23.7,
RP11-348M3.6, RP11-552J9.6, RP11-583F24.6, RP5-891H21.1, RPL12P50, TMEM167AP1, ZNF736P6Y, RP11-42I10.3, AC023347.2, IGKV2OR22-3, TRBJ2-5, ZYG11AP1, RP11-647P12.2, TRBV23OR9-2, MTND3P19, OR5H1, OR5M8, OR8J1, RP11-247C2.1, RP11-697E23.1, RP11-712C7.2, TRMT112P1, CHMP1AP1, RP3-492P14.2, RP11-170L3.5
